# isopentenyl diphosphate biosynthetic process

Organism: Xenopus tropicalis
Source: Gene Ontology annotations
Aspect: biological process
Evidence codes: IBA biological aspect of ancestor

The chemical reactions and pathways resulting in the formation of isopentenyl diphosphate, an isomer of dimethylallyl diphosphate and the key precursor of all isoprenoids.

Genes annotated directly (1):
- idi1 (isopentenyl-diphosphate delta isomerase 1): involved in, IBA

Further genes annotated to more specific terms (3):
- mvk (mevalonate kinase)
- pmvk (phosphomevalonate kinase)
- mvd (mevalonate diphosphate decarboxylase)

Identifier: GO:0009240
Synonyms: IPP biosynthesis; IPP biosynthetic process; isopentenyl diphosphate anabolism; isopentenyl diphosphate biosynthesis; isopentenyl diphosphate formation; isopentenyl diphosphate synthesis
Parent terms: is a phospholipid biosynthetic process; is a isopentenyl diphosphate metabolic process; part of isoprenoid biosynthetic process
Child terms with annotated genes: isopentenyl diphosphate biosynthetic process, mevalonate pathway (3)
